# HOXB5 (homeobox B5)

Organism: Homo sapiens
Source: ChEA3 tissue library, upper GI
Content: genes co-expressed with the factor in samples of this tissue

Co-expressed genes (300):
HOXB7, MDK, BTNL2, CLEC11A, SOX5, MRPL33, SLC4A3, GRM4, RPS5, RP11-15E18.5, SLC9A7P1, FRZB, C5orf22, TOMM6, ZNF815P, MROH8, HSD17B11, AP000705.8, TOMM20L, SPCS2, PDE1A, GEMIN8, VPS29, RPSAP70, BEND5,
PIBF1, FRG1EP, DDAH2, FNIP2, RP11-40B20.1, VAMP1, TSPYL3, RP11-255B23.1, MAGEH1, EFCAB13, RPS15AP10, GASK1B, TMSB15A, IGDCC3, CRYZL1, ATP5PF, RPS23P1, SOX12, RP11-333E13.2, FOXF2, NKAIN3, CCDC68, TCEAL9, E2F3P2, RPS13,
NOX3, MFAP4, FZD2, PRICKLE3, COA4, CENATAC, RPS15A, LDB2, TSHZ3, LEAP2, ITGA11, RPL24, RPL34, AC022210.2, RP11-318A15.7, MTND1P22, RPS20P14, RRAS, ISY1, TEAD3, TIAM2, SEC63, RP11-531F16.3, AC140076.1, CLDN11,
RPL37, NR2F2, RP11-305M3.2, CTD-2312P21.1, RP11-76E17.1, RP11-347H15.6, SFT2D3, RP11-630H24.4, NLRP3, LATS1, ABCG5, RP11-153F5.2, CDH11, CAMK2G, RP11-314A20.1, AC108938.3, KRABD2, ADAM28, NR2F1, JADE1, THG1L, OR4A16, BARX1, RP5-866L20.2, OR6R1P,
RBMY1F, PKDCC, GAPDHP56, AP1AR, RP11-693N9.1, RPS27, SSR2, OR2T12, RBMY1J, TMEM213, THAP2, NSG2, BBS4, ZNF519P3, TZMP1, KIR3DL3, PRAMEF31P, MCMDC2, GALT, MTND1P20, CTD-2377D24.2, RPL5P34, RP11-220H4.6, SHISA7, AC009133.22,
RP11-496I2.4, RPS12, RP11-241I20.1, SNRPCP20, RPL34P31, EEF1GP2, CPED1, HSPA12B, RP11-2H8.4, KB-1582A10.2, UBE2E2, EID2B, RP11-638L3.2, RP11-554D14.3, PDE11A, KIR2DL2, AC006539.6, AL355480.2, RP11-286B5.1, RPL35AP18, ZNF886P, NAALAD2, RP1-73A14.1, AKR7L, RP11-719N22.1,
PTN, PCDHB19P, PDCL2P2, TMEM242, AC019097.7, SYT17, AC112719.1, MTND4LP20, CYGB, RPL24P4, QRSL1P2, OR5M2P, RP11-536C10.2, PIH1D1, SNRPGP1, NACAP6, FBXO17, C6orf52, RP11-313I2.7, SEM1, MTND4LP24, RP11-510I6.3, RPL37A, DNAJC25-GNG10, CYP2AC1P,
ZNF285CP, RP11-397E7.2, SNAI2, HCG4P8, LOXL2, RP11-290L1.7, CFHR1, PDHB, MAPK7, RPL15, HIC1, RPL12P40, RPS28, RPS16, ARF1P1, RP11-436P7.1, ZDHHC15, SETP12, RP5-831C21.1, RP11-263F14.3, GNPAT, LCE2C, FRG1DP, RP11-565H13.3, QPRT,
RP11-662I13.1, SETD4, AC012078.2, RP11-740C1.2, RP11-463C8.5, FMOD, PFDN1, CTD-2026D23.1, RP3-461P17.6, RP11-686D22.7, RP4-808O4.2, NDUFS3, EMP3, TAAR2, ACTR3BP1, RP11-1070B7.3, RP11-234A1.1, PRR23A, NDUFA3P4, RP11-455J15.1, PIGFP3, RP11-385N17.3, AC078899.4, AC009494.3, RP11-132E11.3,
COL24A1, GAGE12B, RP11-502F1.2, ZNF253, RP11-368P15.2, ATP5MC2, KB-1125A3.14, OR2K2, RP11-100N21.1, RP11-136G2.1, RP11-98H4.4, GPX5, RP11-185J20.2, RP11-321E2.13, RP13-228J13.9, LSM7, TSPY15P, MEX3B, UBE2E3, RP11-397D21.1, TRMT112P2, CD70, AF277315.19, HMGB3P15, PRAMEF13,
RPL31P40, RP11-206L10.8, RPS19P6, RP11-530I17.2, CH507-236L23.5, PDF, DUX4L45, GNG5P5, RP11-758I14.2, RP11-95P2.4, BTF3P15, BCL11A, CTB-147N14.7, RP6-166C19.16, OR5AP2, AC079907.1, COX6CP8, RP5-905H7.4, RP11-467M13.2, RP11-517B11.6, AC007967.4, RP11-80N2.2, RP5-905H7.6, AC139712.1, ZFHX4,
RP11-237P21.1, RP11-541H12.1, CMSS1, RP11-380D15.2, RP11-241I20.4, RP11-56L13.4, CTC-360J11.7, RP11-395E19.4, VIM, LARP7P1, RP11-428F18.2, RP5-1077B9.5, VN1R70P, FBXO5, HMGN2P22, FTHL18P, LRRC30, RP11-760D2.9, RP11-351I24.3, CFAP20, RP11-395B20.2, PPP1R1AP2, CU104787.1, CTC-550B14.10, IGHVII-40-1
